Organism: Homo sapiens
Source: Harmonizome dataset Pathway Commons Protein-Protein Interactions
Set type: interacting protein
Association: protein-protein associations from low-throughput or high-throughput protein-protein interaction data
Measurement: association by data aggregation

Genes (4):
- OXSR1 (oxidative stress responsive kinase 1)
- RNASEH2A (ribonuclease H2 subunit A)
- RNASEH2B (ribonuclease H2 subunit B)
- UBC (ubiquitin C)

Gene set: RNASEH2C
ribonuclease H2, subunit C. This gene encodes a ribonuclease H subunit that can cleave ribonucleotides from RNA:DNA duplexes. Mutations in this gene cause Aicardi-Goutieres syndrome-3, a disease that causes severe neurologic dysfunction. A pseudogene for this gene has been identified on chromosome Y, near the sex determining region Y (SRY) gene. [provided by RefSeq, Jul 2008] (NCBI Entrez Gene Database, 84153)
Link: http://www.ncbi.nlm.nih.gov/gene/84153
